Organism: Homo sapiens
Source: Enrichr library Descartes Cell Types and Tissue 2021
Set type: marker genes of a cell type
Resource: https://descartes.brotmanbaty.org/bbi/human-gene-expression-during-development/

Genes (74):
ZNF536, TEKT4P2, LINC00466, CHST9, MPZ, DNLZ, PLEKHA4, RBM43P1, PLXNB3, RNU1-124P, PRIMA1, COL22A1, IGSF1, ANGPTL7, COL2A1, ARTN, ATP10B, SERPIND1, ASPA, MIR663A, ARSL, ALDH1A3, MEGF10, MMD2, C10orf90,
PMP2, CASC9, ST6GALNAC2, ST3GAL6-AS1, KCNJ10, CLDN14, GPR17, TFAP2A, SOX10, OLFML2A, ERBB3, GINS3, SLC9A3, NR4A2, C6orf47-AS1, CFAP61, CNMD, INSC, VESTAR, HTR5BP, TSPAN11, RNU6-196P, MAG, GFRA3, LINC01037,
SHC4, BMP8B, COL28A1, ALDH1A1, ITIH5, XKR4, COL20A1, RXRG, MYOT, NLGN3, HSPB2-C11orf52, TENM3, ABHD1, LGI4, LINC00327, GJC3, PLP1, RHEBL1, FOXD3, S100B, MIA, METRN, GRAMD2A, CDH19

Set: Schwann cells in Heart
